Gene list: SMARCB1 (part 2 of 3)
Species: Homo sapiens
Database: Harmonizome dataset ENCODE Transcription Factor Targets
Description: SWI/SNF related, matrix associated, actin dependent regulator of chromatin, subfamily b, member 1. The protein encoded by this gene is part of a complex that relieves repressive chromatin structures, allowing the transcriptional machinery to access its targets more effectively. The encoded nuclear protein may also bind to and enhance the DNA joining activity of HIV-1 integrase. This gene has been found to be a tumor suppressor, and mutations in it have been associated with malignant rhabdoid tumors. Two transcript variants encoding different isoforms have been found for this gene. [provided by RefSeq, Jul 2008] (NCBI Entrez Gene Database, 6598)
Link: http://www.ncbi.nlm.nih.gov/gene/6598
Set type: transcription factor
Association: target gene-transcription factor associations by binding of transcription factor near transcription start site of gene
Measurement: transcription factor DNA-binding by ChIP-seq

Genes, continued:
HASPIN, HAUS2, HAUS3, HAUS4, HAUS8, HBEGF, HBP1, HCFC1, HCFC2, HCG11, HCG18, HCG25, HCN3, HDAC1, HDAC11, HDAC2, HDAC3, HDAC4, HDAC7, HDDC3, HDGF, HDGFL3, HDHD2, HDHD5-AS1, HDLBP,
HEATR1, HEATR3, HEATR5A, HEATR5B, HEBP1, HEBP2, HECA, HECTD1, HECTD2, HECTD4, HECW2, HEG1, HELLS, HELZ, HELZ2, HEMK1, HENMT1, HERC1, HERC3, HERC4, HERC5, HERC6, HERPUD1, HERPUD2, HES1,
HES3, HES4, HES6, HES7, HEXA, HEXA-AS1, HEXB, HEXD, HEXIM1, HEXIM2, HEY1, HEY2, HGS, HGSNAT, HHAT, HHEX, HIBADH, HIF1A, HIGD1A, HIGD2A, HIGD2B, HILPDA, HINT1, HINT3, HIP1,
HIPK1, HIPK2, HIPK3, HIRIP3, HIVEP1, HIVEP2, HJURP, HLA-H, HLCS, HLTF, HLX, HM13, HMBOX1, HMCES, HMG20A, HMGA1, HMGB1, HMGB2, HMGCR, HMGCS1, HMGN2, HMGN3, HMGXB3, HMMR, HMOX2,
HNRNPA0, HNRNPA1, HNRNPA1P10, HNRNPA2B1, HNRNPAB, HNRNPD, HNRNPDL, HNRNPF, HNRNPH1, HNRNPH3, HNRNPK, HNRNPLL, HNRNPR, HNRNPU, HNRNPUL2, HNRNPUL2-BSCL2, HOMER1, HOMER3, HOMEZ, HOOK3, HOTAIRM1, HOTTIP, HOXA1, HOXA10, HOXA10-HOXA9,
HOXA11, HOXA11-AS, HOXA13, HOXA5, HOXA7, HOXB7, HOXC10, HOXC11, HOXC13, HOXC4, HOXC5, HOXC6, HOXC9, HP1BP3, HPCA, HPCAL1, HPD, HPDL, HPGD, HPS1, HPS3, HPS5, HPS6, HPSE, HR,
HRAS, HRH1, HRK, HS1BP3, HS2ST1, HSD17B10, HSD17B4, HSDL2, HSF1, HSF2, HSF2BP, HSF4, HSP90AB1, HSP90B1, HSPA12A, HSPA13, HSPA14, HSPA1L, HSPA2, HSPA4, HSPA4L, HSPA5, HSPA6, HSPA8, HSPA9,
HSPB1, HSPB8, HSPBAP1, HSPD1, HSPE1, HSPE1-MOB4, HSPG2, HSPH1, HTATIP2, HTATSF1, HTR5A, HTR7P1, HTRA2, HUWE1, HYAL2, HYAL3, HYCC1, HYI, HYKK, IAH1, IARS2, IBA57, IBTK, ICA1, ICAM1,
ICAM5, ICE1, ICE2, ICMT, ICOSLG, ID3, IDE, IDH2, IDH3A, IDI1, IER5, IER5L, IFFO2, IFI27L1, IFI30, IFIH1, IFIT5, IFNAR1, IFNAR2, IFNGR2, IFRD2, IFT122, IFT140, IFT172, IFT25,
IFT80, IFT81, IGF1R, IGF2BP1, IGF2BP3, IGF2R, IGFBP3, IGFBP6, IGHMBP2, IGSF3, IGSF8, IK, IKBIP, IKBKB, IKBKE, IKBKG, IKZF5, IL10RB, IL13RA1, IL15, IL15RA, IL17RA, IL17RB, IL17RC, IL1RAP,
IL27RA, IL40, IL4R, IL6, IL6R, IL6ST, ILK, ILRUN, IMMP1L, IMMP2L, IMMT, IMP3, IMPA2, IMPDH1, IMPDH2, INCENP, INF2, ING1, ING2, INHBA, INKA1, INKA2, INO80, INO80E, INPP1,
INPP4A, INPP5A, INPP5E, INPP5F, INPP5K, INPPL1, INSIG1, INSM2, INTS1, INTS10, INTS11, INTS12, INTS13, INTS14, INTS15, INTS3, INTS5, INTS6, INTS7, INTS9, IP6K1, IP6K2, IPMK, IPO11, IPO13,
IPO4, IPO7, IPO8, IPO9, IPPK, IQCB1, IQCC, IQCE, IQCH, IQCK, IQGAP1, IQGAP3, IRAG1-AS1, IRAK2, IRAK4, IREB2, IRF1, IRF2, IRF2BP2, IRF2BPL, IRS2, IRX3, IRX5, ISCA1, ISCU,
ISG15, ISG20, ISG20L2, ISL2, ISOC1, IST1, ITCH, ITFG1, ITGA1, ITGA2, ITGA3, ITGA5, ITGA6, ITGAV, ITGB1, ITGB1BP1, ITGB4, ITGB5, ITGB8, ITIH4, ITM2B, ITPK1, ITPKA, ITPR1, ITPR2,
ITPR3, ITPRID2, ITPRIPL2, ITSN1, ITSN2, IVD, IVNS1ABP, JADE2, JADE3, JAG1, JAG2, JAGN1, JAK1, JAK2, JARID2, JAZF1, JAZF1-AS1, JKAMP, JMJD1C, JMJD4, JMJD6, JMJD8, JMY, JOSD1, JOSD2,
JPH1, JPH2, JPT1, JPT2, JRK, JTB, JUN, JUNB, JUND, JUP, KANSL2, KANSL3, KARS1, KAT2B, KAT5, KAT6A, KAT6B, KATNAL1, KATNBL1, KAZALD1, KBTBD2, KBTBD4, KCMF1, KCNAB2, KCNC4,
KCNG3, KCNJ12, KCNK1, KCNK15, KCNK5, KCNMB4, KCTD10, KCTD11, KCTD13, KCTD15, KCTD16, KCTD18, KCTD2, KCTD20, KCTD21, KCTD3, KCTD5, KCTD6, KCTD7, KCTD9, KDELR2, KDM1A, KDM1B, KDM2A, KDM3A,
KDM3B, KDM4A, KDM4C, KDM5B, KDM5C, KDM6A, KDM7A, KDM8, KDSR, KGD4, KHDC1, KHDC4, KHDRBS1, KHK, KHNYN, KIAA0040, KIAA0319, KIAA0319L, KIAA0753, KIAA0825, KIAA1143, KIAA1191, KIAA1328, KIAA1549, KIAA1958,
KICS2, KIDINS220, KIF11, KIF13A, KIF14, KIF15, KIF18B, KIF1B, KIF20B, KIF21A, KIF21B, KIF22, KIF23, KIF26A, KIF27, KIF2A, KIF4A, KIF9, KIFBP, KIFC3, KIRREL1, KITLG, KLC1, KLC2, KLF10,
KLF11, KLF12, KLF13, KLF2, KLF3, KLF4, KLF5, KLF6, KLF7, KLF9, KLHDC2, KLHDC3, KLHL11, KLHL12, KLHL13, KLHL15, KLHL18, KLHL2, KLHL20, KLHL21, KLHL23, KLHL24, KLHL25, KLHL27, KLHL29,
KLHL32, KLHL35, KLHL42, KLHL7, KLHL8, KLLN, KMT2A, KMT2D, KMT2E, KMT5A, KMT5B, KMT5C, KNL1, KNOP1, KNSTRN, KPNA1, KPNA3, KPNA4, KPNB1, KRABD4, KRAS, KRCC1, KREMEN2, KRIT1, KRT17,
KRT19, KRT7, KRT80, KRTCAP2, KTI12, KTN1, KTN1-AS1, KYAT3, L2HGDH, L3HYPDH, LACC1, LACTB, LAGE3, LAMA3, LAMA5, LAMB1, LAMB2, LAMB3, LAMC1, LAMP1, LAMTOR1, LAMTOR2, LAMTOR4, LAMTOR5, LANCL2,
LAPTM4A, LAPTM4B, LAPTM5, LARP1B, LARP4, LARP6, LARS1, LASP1, LATS1, LATS2, LBR, LBX2, LCA5L, LCLAT1, LCMT2, LCN2, LCOR, LCORL, LDB1, LDB3, LDHA, LDLRAD3, LDLRAP1, LEKR1, LEMD2,
LEMD3, LENG9, LEO1, LEPR, LEPROT, LEPROTL1, LETM1, LETM2, LETMD1, LGALS3, LGALSL, LGMN, LGR4, LHFPL2, LHPP, LHX2, LHX4, LIAT1, LIG3, LIG4, LIMCH1, LIMD1, LIMK1, LIN28A, LIN52,
LIN54, LIN7B, LIN7C, LIN9, LINC00111, LINC00163, LINC00235, LINC00239, LINC00265, LINC00313, LINC00324, LINC00339, LINC00466, LINC00467, LINC00472, LINC00526, LINC00612, LINC01011, LINC01465, LINC01547, LINC01600, LINC02716, LINC02908, LINC03040, LINS1,
LIPA, LIPT1, LIPT2, LITAF, LIX1L, LLGL2, LMAN2, LMBR1, LMBR1L, LMBRD2, LMLN, LMNA, LMNB1, LMO4, LMTK2, LNP1, LNPEP, LNX2, LOC100126784, LOC100128164, LOC100129361, LOC100129518, LOC100129917, LOC100130093, LOC100130691,
LOC100130987, LOC100131564, LOC100132356, LOC100133315, LOC100270746, LOC100272217, LOC100287036, LOC100287042, LOC100287944, LOC100288181, LOC100288846, LOC100288911, LOC100289230, LOC100289361, LOC100289495, LOC100289511, LOC100294362, LOC100505666, LOC100506023, LOC100506207, LOC100506368, LOC100506469, LOC100506713, LOC100506746, LOC100506804,
LOC100507217, LOC100507373, LOC100507557, LOC100507634, LOC100630918, LOC113230, LOC145783, LOC148413, LOC150776, LOC153684, LOC256880, LOC257396, LOC283332, LOC283335, LOC284080, LOC284648, LOC286059, LOC286190, LOC344967, LOC374443, LOC389247, LOC399815, LOC400548, LOC440028, LOC440600,
LOC440700, LOC643339, LOC644656, LOC644961, LOC646626, LOC646762, LOC647323, LOC648691, LOC648987, LOC728613, LOC728730, LOC728743, LOC729506, LOC730668, LOC81691, LOC91450, LOC93622, LOH12CR2, LONP1, LONP2, LONRF1, LONRF3, LOX, LOXL2, LOXL4,
LPCAT1, LPCAT3, LPCAT4, LPGAT1, LPIN1, LPIN2, LPP, LPP-AS2, LPXN, LRATD2, LRBA, LRCH1, LRCH3, LRFN4, LRIF1, LRIG2, LRIG3, LRP1, LRP10, LRP11, LRP12, LRP1B, LRP5, LRP6, LRP8,
LRPAP1, LRPPRC, LRR1, LRRC1, LRRC14, LRRC20, LRRC26, LRRC27, LRRC41, LRRC42, LRRC45, LRRC49, LRRC56, LRRC57, LRRC58, LRRC59, LRRC61, LRRC8B, LRRC8C, LRRC8C-DT, LRRC8D, LRRFIP2, LRRK1, LRSAM1, LRTOMT,
LRWD1, LSM1, LSM11, LSM14A, LSM14B, LSM3, LSM5, LSR, LSS, LTA4H, LTAP1, LTB4R, LTB4R2, LTBR, LTO1, LTV1, LUC7L2, LUZP1, LY6E, LY6E-DT, LY6K, LYN, LYPLA2, LYRM1, LYRM2,
LYRM4, LYSET, LYSMD1, LYSMD3, LYSMD4, LYST, LZIC, LZTFL1, LZTS2, M6PR, MACF1, MACIR, MACO1, MACROD1, MACROD2, MACROH2A1, MAD1L1, MAD2L1, MAD2L1BP, MAD2L2, MADD, MAEA, MAFA, MAFF, MAFG,
MAFG-AS1, MAGED2, MAGEF1, MAGI1, MAGI3, MAGIX, MAK, MAK16, MAL2, MALSU1, MALT1, MAML1, MAML3, MAMLD1, MAN1A2, MAN1B1, MAN2A1, MAN2A2, MAN2C1, MANEAL, MANF, MAOB, MAP1LC3B, MAP1S, MAP2K1,
MAP2K3, MAP2K5, MAP2K7, MAP3K1, MAP3K12, MAP3K14, MAP3K15, MAP3K20, MAP3K21, MAP3K3, MAP3K5, MAP3K6, MAP3K8, MAP3K9, MAP4, MAP4K3, MAP4K4, MAP4K5, MAP6D1, MAP7, MAP7D1, MAPDA, MAPK14, MAPK1IP1L, MAPK3,
MAPK6, MAPK7, MAPK8IP1, MAPK8IP3, MAPK9, MAPKAPK2, MAPKAPK3, MAPKAPK5, MAPKAPK5-AS1, MAPKBP1, MAPT, MARCHF3, MARCHF5, MARCHF6, MARCHF7, MARCHF8, MARCKSL1, MARK1, MARK2, MARK3, MARVELD1, MARVELD2, MASTL, MAT2A, MATCAP1,
MATCAP2, MATR3, MAVS, MAX, MAZ, MB21D2, MBD1, MBD4, MBD6, MBLAC1, MBLAC2, MBNL1, MBOAT1, MBP, MBTD1, MBTPS1, MBTPS2, MC1R, MCAM, MCCC1, MCCC2, MCEE, MCFD2, MCIDAS, MCL1,
MCM10, MCM2, MCM3AP, MCM3AP-AS1, MCM4, MCM7, MCMBP, MCOLN1, MCRS1, MCU, MCUB, MCUR1, MDC1, MDFI, MDFIC, MDH1, MDH2, MDK, MDM2, MDM4, MDN1, ME1, MEA1, MEAF6, MEAK7,
MECOM, MECR, MED10, MED13L, MED14, MED17, MED22, MED26, MED30, MEF2A, MEF2D, MEGF9, MEIS1, MEIS2, MEPCE, MESD, MESP1, MESP2, MEST, MET, METAP2, METTL1, METTL13, METTL18, METTL21A,
METTL23, METTL25, METTL25B, METTL26, METTL5, METTL6, METTL8, METTL9, MEX3B, MFAP3, MFAP3L, MFF, MFHAS1, MFN2, MFSD1, MFSD11, MFSD12, MFSD6, MFSD8, MGA, MGAT2, MGAT4B, MGC72080, MGLL, MGME1,
MGRN1, MGST3, MIA2, MIA3, MIB2, MICAL1, MICAL2, MICALL2, MICOS10, MICOS10-NBL1, MIDEAS, MIDN, MIEF2, MIER1, MIER3, MIF4GD, MIGA2, MIIP, MIMS1, MIMS2, MINDY1, MINDY2, MINPP1, MIOS, MIR1204,
MIR1224, MIR1229, MIR1253, MIR1282, MIR1292, MIR130B, MIR1469, MIR1538, MIR17HG, MIR1908, MIR191, MIR1915, MIR1915HG, MIR193A, MIR193B, MIR196B, MIR200C, MIR2110, MIR2277, MIR22HG, MIR2861, MIR301B, MIR3143, MIR3178, MIR3188,
MIR3190, MIR3191, MIR3199-1, MIR3199-2, MIR320A, MIR3610, MIR3615, MIR3621, MIR3649, MIR3650, MIR3652, MIR3655, MIR3656, MIR3661, MIR3678, MIR378D2, MIR3912, MIR3917, MIR3936HG, MIR3939, MIR3960, MIR425, MIR4257, MIR4258, MIR4276,
MIR4322, MIR4434, MIR4442, MIR4449, MIR4453, MIR4453HG, MIR4469, MIR4470, MIR4479, MIR4492, MIR449C, MIR4500HG, MIR4505, MIR4515, MIR4519, MIR4522, MIR4523, MIR4651, MIR4658, MIR4664, MIR4669, MIR4674, MIR4678, MIR4683, MIR4687,
MIR4707, MIR4710, MIR4733, MIR4738, MIR4757, MIR4767, MIR4781, MIR4784, MIR4792, MIR4795, MIR564, MIR574, MIR611, MIR612, MIR632, MIR636, MIR663A, MIR663B, MIR7-3, MIR7-3HG, MIR760, MIR762, MIR92B, MIR933, MIRLET7I,
MIS18A, MIS18BP1, MISO1, MITF, MIX23, MKI67, MKKS, MKNK1, MKNK2, MKRN1, MKRN2, MLEC, MLF2, MLH1, MLH3, MLKL, MLLT10, MLLT11, MLLT3, MLLT6, MLST8, MLX, MLXIP, MLXIPL, MMAB,
MMD, MMP15, MMP28, MMRN2, MMS19, MMS22L, MN1, MND1, MNMIP1, MNT, MNX1, MOAP1, MOB1B, MOB3B, MOB3C, MOCOS, MOCS2, MOCS3, MOGS, MON1B, MON2, MORC3, MORC4, MORF4L1, MORN1,
MORN2, MORN4, MOSPD1, MOV10, MPC1, MPC2, MPG, MPHOSPH10, MPHOSPH6, MPI, MPLKIP, MPP3, MPPE1, MPST, MPV17, MPV17L2, MPZL1, MRAS, MRFAP1, MRGBP, MRM1, MRM2, MRM3, MRNIP, MROH6,
MROH8, MRPL12, MRPL14, MRPL16, MRPL17, MRPL18, MRPL20, MRPL21, MRPL32, MRPL33, MRPL36, MRPL37, MRPL41, MRPL43, MRPL46, MRPL49, MRPL53, MRPL55, MRPL57, MRPL58, MRPL9, MRPS11, MRPS15, MRPS16, MRPS2,
MRPS24, MRPS25, MRPS27, MRPS28, MRPS30, MRPS34, MRPS35, MRPS5, MRPS6, MRPS7, MRPS9, MRS2, MRTFA, MRTFB, MRTO4, MSANTD2, MSH2, MSH3, MSH6, MSL1, MSL2, MSL3, MSLN, MSN, MSRA,
MSRB1, MSRB3, MST1P2, MST1R, MT1DP, MT1X, MTA2, MTARC1, MTARC2, MTCH1, MTCH2, MTDH, MTERF3, MTERF4, MTF1, MTF2, MTFMT, MTFR1, MTFR1L, MTG2, MTHFD1, MTHFD1L, MTHFD2, MTHFD2L, MTHFR,
MTHFS, MTIF3, MTMR10, MTMR12, MTMR6, MTMR9, MTMR9LP, MTNAP1, MTR, MTRES1, MTREX, MTRFR, MTRR, MTSS2, MTURN, MTUS1, MTX1, MUC1, MUS81, MUTYH, MVD, MVK, MXD1, MXD3, MXI1,
MYB, MYBL1, MYBL2, MYC, MYCBP, MYCBP2, MYCL, MYD88, MYG1, MYH9, MYL12A, MYL12B, MYLIP, MYLK-AS1, MYNN, MYO10, MYO19, MYO1B, MYO1C, MYO1E, MYO1G, MYO5A, MYO6, MYO9A, MYO9B,
MYORG, MZT1, MZT2A, MZT2B, N4BP2, NAA15, NAA16, NAA25, NAA30, NAA35, NAA38, NAA40, NAA50, NAA80, NAAA, NAB2, NABP1, NACA, NACC2, NADK2, NADSYN1, NAE1, NAGK, NAGLU, NAGPA,
NAIF1, NALCN, NAMPT, NANOS1, NANP, NAP1L1, NAP1L4, NAPEPLD, NAPG, NAPRT, NARF, NARS2, NASP, NAXD, NAXE, NBEAL2, NBL1, NBPF1, NBPF15, NCAPD3, NCAPG, NCAPG2, NCAPH, NCBP1, NCBP2,
NCBP3, NCDN, NCEH1, NCK1, NCKAP1, NCKIPSD, NCOA2, NCOA3, NCOA5, NCOR1, NCOR2, NCR3LG1, NCSTN, NDC1, NDEL1, NDFIP1, NDFIP2, NDOR1, NDRG1, NDST2, NDUFA1, NDUFA2, NDUFAB1, NDUFAF3, NDUFAF7,
NDUFB1, NDUFB11, NDUFB2, NDUFB4, NDUFB8, NDUFB9, NDUFC1, NDUFC2, NDUFC2-KCTD14, NDUFS2, NDUFS3, NDUFS5, NDUFS6, NDUFS8, NDUFV1, NDUFV3, NEAT1, NEBL, NECAB3, NECAP2, NECTIN3, NEDD1, NEDD4, NEDD4L, NEFL,
NEIL1, NEIL2, NEK11, NEK2, NEK6, NEK7, NEK8, NEK9, NELFA, NELFB, NELFCD, NEMF, NEMP2, NENF, NES, NETO2, NEU1, NEURL2, NF1, NFAT5, NFATC2IP, NFATC3, NFE2L1, NFE2L2, NFIL3,
NFKB1, NFKB2, NFKBIA, NFKBIE, NFS1, NFX1, NFXL1, NFYA, NFYB, NFYC, NGRN, NHERF1, NHLRC2, NHS, NHSL1-AS1, NHSL3, NIBAN2, NIFK, NIN, NINJ1, NIP7, NIPA1, NIPA2, NIPAL1, NIPAL3,
NIPBL, NIPSNAP2, NISCH, NIT1, NIT2, NKIRAS1, NKRF, NKTR, NKX3-1, NLN, NLRX1, NMD3, NME2, NME3, NME6, NMNAT1, NMNAT3, NMRAL1, NMRK1, NNT, NOA1, NOB1, NOCT, NOD1, NOG,
NOL3, NOL4L, NOL7, NOL9, NOLC1, NOM1, NOP14, NOP14-AS1, NOP16, NOP2, NOP56, NOPCHAP1, NOS1AP, NOTCH1, NOTCH2NLA, NOTUM, NOXA1, NOXO1, NPAS2, NPAS4, NPC1, NPHP3, NPHP3-ACAD11, NPHP3-AS1, NPHP4,
NPL, NPM1, NPR1, NPR3, NPRL2, NPTN, NQO1, NQO2, NR1D1, NR1D2, NR2C1, NR2C2, NR2F1, NR2F6, NR4A1, NR4A2, NR4A3, NR6A1, NRARP, NRBF2, NRBP1, NRDC, NRF1, NRIP1, NRP1,
NRP2, NSA2, NSD1, NSD2, NSD3, NSL1, NSMAF, NSMCE2, NSMCE3, NSMCE4A, NSMF, NSUN2, NSUN4, NT5C, NT5C2, NT5C3A, NT5DC1, NT5DC2, NT5DC3, NT5E, NT5M, NTAN1, NTHL1, NTN4, NTRK1,
NUAK1, NUAK2, NUB1, NUBP2, NUCB2, NUCKS1, NUCLEOLIN, NUDCD1, NUDCD2, NUDCD3, NUDT1, NUDT15, NUDT16L1, NUDT17, NUDT18, NUDT19, NUDT21, NUDT22, NUDT3, NUDT4, NUDT4B, NUDT8, NUDT9, NUF2, NUFIP2,
NUMA1, NUMB, NUMBL, NUP153, NUP155, NUP160, NUP188, NUP205, NUP210, NUP214, NUP42, NUP54, NUP58, NUP85, NUP88, NUP98, NUSAP1, NUTF2, NXF1, NXNL2, NXT1, NYAP1, OAF, OARD1, OAS3,
OAT, OAZ3, OBI1, OCEL1, ODC1, ODF2, ODF2L, ODR4, OFD1, OGA, OGDH, OGFOD1, OGFOD2, OGFOD3, OGFR, OGFRL1, OGG1, OGT, OIP5, OIP5-AS1, OLA1, OLFM1, OLMALINC, OMA1, ONECUT2,
OPHN1, OPN3, OPRL1, OPTN, ORAI1, ORAI2, ORAI3, ORC2, ORC6, ORMDL1, ORMDL3, OSBPL10, OSBPL11, OSBPL1A, OSBPL2, OSBPL3, OSBPL6, OSBPL7, OSBPL8, OSER1, OSGEP, OSGIN1, OSGIN2, OSMR, OSR2,
OST4, OSTF1, OSTM1, OTUB1, OTUD1, OTUD3, OTUD4, OTUD5, OTUD7B, OTULIN, OTULINL, OTX1, OVCA2, OXA1L, OXCT1, OXLD1, OXNAD1, OXSR1, P2RX4, P2RX5, P2RX5-TAX1BP3, P2RY2, P3H1, P3H4, P4HA1,
P4HA2, P4HB, P4HTM, PA2G4, PAAF1, PABIR1, PABPC1, PABPC4, PABPN1, PACC1, PACS2, PACSIN3, PAFAH1B1, PAFAH1B2, PAGR1, PAICS, PAIP1, PAIP2, PAK2, PALB2, PALS1, PALS2, PAM16, PANK1, PANK3,
PANK4, PANX1, PAPOLA, PAPOLG, PAPSS1, PAPSS2, PAQR4, PAQR5, PAQR8, PARD3, PARD3B, PARD6A, PARD6B, PARK7, PARL, PARP1, PARP12, PARP14, PARP16, PARP2, PARP3, PARP4, PARP6, PARP9, PARS2,
PARVA, PASK, PATJ, PATL1, PATZ1, PAWR, PAXBP1, PAXBP1-AS1, PAXIP1, PAXX, PBK, PBLD, PBRM1, PBX4, PC, PCBD1, PCBD2, PCBP1, PCBP1-AS1, PCBP4, PCCA, PCCB, PCDH1, PCDH7, PCF11,
PCGF1, PCGF2, PCGF5, PCGF6, PCID2, PCIF1, PCK2, PCM1, PCMT1, PCMTD1, PCNA-AS1, PCNP, PCNT, PCNX1, PCNX4, PCOLCE2, PCSK9, PCYOX1, PCYOX1L, PCYT1A, PDAP1, PDCD10, PDCD4, PDCD6, PDCD6IP,
PDCD7, PDCL, PDCL3, PDE10A, PDE12, PDE3A, PDE3B, PDE6D, PDE7A, PDE8A, PDF, PDGFA, PDHA1, PDHB, PDHX, PDIA3, PDIA4, PDIA5, PDIA6, PDIK1L, PDK1, PDK3, PDK4, PDLIM1, PDLIM2,
PDLIM3, PDLIM5, PDLIM7, PDP1, PDP2, PDS5A, PDSS2, PDXK, PDZD11, PDZD7, PDZD8, PDZK1IP1, PEA15, PEAK1, PEBP1, PEDS1, PEDS1-UBE2V1, PEF1, PEG10, PELI1, PELI2, PELO, PEMT, PER1, PER2,
PERP, PEX1, PEX10, PEX11B, PEX13, PEX16, PEX5, PEX6, PFDN2, PFDN4, PFDN5, PFKFB2, PFKFB3, PFKFB4, PFKL, PFKM, PFKP, PFN1, PFN4, PGAM1, PGAP1, PGAP2, PGAP4, PGBD1, PGBD4,
PGD, PGK1, PGLS, PGM1, PGM2, PGM2L1, PGM3, PGRMC1, PGRMC2, PGS1, PHACTR4, PHAF1, PHAX, PHC3, PHETA1, PHF1, PHF10, PHF12, PHF13, PHF14, PHF19, PHF2, PHF21A, PHF23, PHF7,
PHF8, PHGDH, PHIP, PHKA1, PHKA2, PHKB, PHLDA1, PHLDA2, PHLDA3, PHLDB1, PHLPP1, PHPT1, PHTF1, PHTF2, PHYH, PHYKPL, PI4K2A, PI4K2B, PI4KA, PIAS1, PIAS3, PIBF1, PICSAR, PIERCE1, PIEZO1,
PIF1, PIGA, PIGB, PIGC, PIGF, PIGH, PIGL, PIGN, PIGP, PIGU, PIGV, PIGW, PIGX, PIGZ, PIK3CA, PIK3R1, PIK3R2, PIK3R3, PIM1, PIM2, PIM3, PINK1, PINX1, PIP4K2A, PIP4K2B,
PIP4P1, PIP5K1A, PIP5KL1, PIR, PITPNA, PITPNB, PITPNC1, PITPNM1, PITPNM3, PITX1, PJA2, PJVK, PKD2, PKD2L2, PKM, PKMYT1, PKN1, PKN2, PKN3, PKNOX1, PKP2, PKP3, PKP4, PLA2G12A, PLA2G4D,
PLAAT3, PLAG1, PLAGL2, PLBD2, PLCB3, PLCG1, PLCG2, PLCL2, PLCXD1, PLCXD2, PLD1, PLD6, PLEC, PLEK2, PLEKHA1, PLEKHA5, PLEKHA8, PLEKHA8P1, PLEKHB2, PLEKHF1, PLEKHF2, PLEKHG3, PLEKHG4, PLEKHH1, PLEKHH3,
PLEKHJ1, PLEKHN1, PLEKHO2, PLK1, PLK2, PLK3, PLK4, PLLP, PLOD1, PLOD2, PLOD3, PLP2, PLPBP, PLPP1, PLPP2, PLPP3, PLPP5, PLS3, PLSCR1, PLSCR4, PLXNA2, PLXNB1, PLXND1, PM20D2, PMAIP1,
PMEPA1, PMF1, PMF1-BGLAP, PMPCA, PMPCB, PMS1, PMS2, PMS2P4, PMVK, PNMA1, PNN, PNO1, PNP, PNPLA2, PNPLA7, PNPT1, PNRC1, PNRC2, POC1A, POC1B, POC1B-GALNT4, PODXL, PODXL2, POFUT1, POFUT3,
POFUT4, POGK, POGLUT1, POGLUT2, POGLUT3, POLA1, POLA2, POLD2, POLD4, POLDIP2, POLE3, POLE4, POLG, POLH, POLK, POLL, POLM, POLR1A, POLR1C, POLR1D, POLR1F, POLR1H, POLR2B, POLR2G, POLR2H,
POLR2J4, POLR2L, POLR2M, POLR3A, POLR3C, POLR3D, POLR3G, POLR3GL, POMGNT2, POMP, POMT1, POMT2, POP7, POPDC3, POR, POU2F1, POU3F2, POU6F1, PPA1, PPA2, PPARG, PPARGC1B, PPAT, PPCDC, PPCS,
PPDPF, PPFIA1, PPFIA3, PPFIBP1, PPIA, PPIC, PPIF, PPIH, PPIL2, PPIL6, PPM1B, PPM1D, PPM1G, PPM1H, PPM1J, PPM1L, PPM1M, PPME1, PPOX, PPP1CA, PPP1CB, PPP1CC, PPP1R12A, PPP1R12B, PPP1R13B,
PPP1R14B, PPP1R15B, PPP1R2, PPP1R26, PPP1R35, PPP1R3B, PPP1R3C, PPP1R3D, PPP1R3E, PPP1R3F, PPP1R3G, PPP1R7, PPP1R8, PPP1R9A, PPP2CA, PPP2CB, PPP2R3A, PPP2R3B, PPP2R3C, PPP2R5A, PPP2R5B, PPP2R5E, PPP3CA, PPP3CA-DT, PPP3CB,
PPP3CC, PPP3R1, PPP4R1, PPP4R3A, PPP4R3B, PPP6C, PPP6R1, PPP6R3, PPRC1, PPT1, PPTC7, PQBP1, PRADC1, PRAME, PRC1, PRCC, PRCP, PRDM10, PRDM10-DT, PRDM4, PRDX1, PRDX2, PRDX4, PRDX5, PRDX6,
PREB, PRECSIT, PRELID1, PRELID2, PRELID3A, PRELID3B, PREP, PREPL, PREX1, PRH1-PRR4, PRICKLE3, PRICKLE4, PRIMPOL, PRKAA1, PRKAA2, PRKAB1, PRKAB2, PRKACB, PRKAG1, PRKAG2, PRKAR1A, PRKAR1B, PRKAR2A, PRKCA, PRKCD,
PRKCE, PRKCI, PRKCZ, PRKDC, PRKRA, PRKX, PRMT2IP, PRMT3, PRMT6, PRMT7, PRMT9, PRNP, PRORP, PROSER2, PRP4K, PRPF19, PRPF38B, PRPF40A, PRPF40B, PRPF6, PRPF8, PRPS2, PRPSAP1, PRR14, PRR15,
PRR7, PRRC1, PRRC2C, PRRG1, PRRG4, PRSS21, PRSS22, PRSS23, PRSS27, PRTG, PRUNE1, PRXL2A, PRXL2B, PRXL2C, PSAP, PSAT1, PSCA, PSD, PSEN1, PSEN2, PSMA1, PSMA2, PSMA3-AS1, PSMA5, PSMA7,
PSMB10, PSMB2, PSMB4, PSMB8, PSMC3, PSMC3IP, PSMD11, PSMD14, PSMD2, PSMD3, PSMD5, PSMD7, PSMD9, PSME1, PSME2, PSME3IP1, PSME4, PSMG1, PSMG2, PSMG3, PSMG4, PSPC1, PSPH, PSRC1, PTBP2,
PTCD1, PTCD2, PTCD3, PTDSS1, PTDSS2, PTEN, PTGER4, PTGES, PTGES2, PTGES3, PTGFRN, PTGR1, PTGR3, PTGS2, PTK2, PTK2B, PTK6, PTMA, PTMS, PTP4A1, PTPA, PTPDC1, PTPMT1, PTPN1, PTPN11
